# ZNF30 (zinc finger protein 30)

Organism: Homo sapiens
Source: ChEA3 tissue library, colon
Content: genes co-expressed with the factor in samples of this tissue

Co-expressed genes (300):
RP11-257K9.8, AC007389.2, OR7E55P, CNGB3, ANKFN1, NEK2P4, RP11-555K12.1, AP000705.8, AL138479.3, BEND4, RP11-104C4.6, KLKP1, CBX3P2, PARD6A, NPM1P17, SEPTIN4, AC016734.2, CARM1LP, NDUFB4P3, ZNF214, RPL12P6, RP11-347H15.5, PIH1D2, RPL17P43, AC019185.2,
IPMKP1, RP11-56M3.1, SPO11, LYZL1, WFDC6, SERPINH1P1, CTD-2528L19.3, SNRPGP10, AADACL3, OR6K1P, CCT4P2, AC144838.3, PRDM9, ADGRF5P1, KRABD4, AC018880.1, AC092638.1, GABRR3, WDR88, CTD-2315A10.2, RP11-351I21.6, RP11-101E19.8, RP11-294O2.1, RP11-744H18.1, RP11-231I13.2,
CTC-493P15.2, CTD-3006G17.2, SPAG17, RP11-312J18.5, CALN1, G6PC2, ZNF425, TUBB8P10, LIN52, ATP1B3P1, OR4N5, TPT1P1, CTD-2557P19.4, GABRG1, RP11-294C11.8, GLYATL2, DUX4, CYP2T3P, EPHX4, CIAO2AP2, CTC-523E23.10, CYP4F30P, TMEFF2, RPS15AP24, AC012354.8,
PRELID3BP5, HNRNPA1P1, IGSF1, ABCA17P, CFAP61, ZFP37, CIR1P1, DAP3P1, AC009541.1, AL161905.1, AC068538.2, DEFB123, AK7, RP13-13A3.1, TUBAP1, RP11-266L9.4, SRIP3, ZNF610, AK4P6, RP11-145A3.4, SLC35D4, RP11-552J9.9, BRMS1L, RP11-451O13.1, OR4A21P,
TRIM60P18, CSNK1A1P3, RP11-960H2.1, RP11-140I16.2, DEFA9P, HSPE1P2, RP1-102G20.4, FTLP19, OR2T33, GRIP1, OR4P1P, OR10B1P, LRRC34, RP11-262D11.2, OR4K15, C1QBPP1, COX5BP6, AC013467.1, MICOS10P2, FHP1, BOLA3P2, AC136352.2, PRAMEF19, SEC11B, OR56A4,
GGTLC2, RP1-144F13.4, RP11-90D4.4, KRT18P8, RP11-780M14.1, ADAD2, NHP2P2, TRBV11-3, AC136289.1, FSCB, MAN1A2P1, FMO6P, RP4-801G22.2, OR2AT1P, RP11-1110J8.1, KHDC1P1, RP11-27M5.1, C3orf49, CLPS, ZSCAN4, ZNF603P, AC004951.5, CH17-128G5.1, FAM151B, MIOXP1,
TAS2R5, CTD-2192J16.17, SFTPC, RP11-583F24.5, RBMX2P2, NANP, GXYLT1P4, RPS20P21, TATDN3, GSTCD, RP4-796I17.5, DASS-161H22.6, DPPA2, ABCG4, SEC22A, OR7E125P, RPL31P58, ZNF729, TRBV11-1, IGHV1OR15-6, WBP1LP1, USP29, NHLRC1, RP4-725G10.3, HNRNPCP8,
IGKV1D-22, AC092646.1, RP11-15K19.2, RP11-486O13.5, CENPK, CH17-60O17.4, RP11-211N8.6, CTD-2568A17.1, TRIM50, ZNF627, ZNF859P, ANGPT4, LGI1, LRRC10, CYP2T1P, RP11-554D14.4, RP11-521A24.1, NPAS1, RP11-43D4.2, CFAP36, BORA, RP11-293A21.2, NEK2, POLR3B, UTP6,
RP11-374M1.10, TRDV1, FTLP8, PRR27, AC105052.1, CSNK1A1L, RPS24P8, ERVFRD-1, STEEP1, MIOX, HNRNPA1P37, NPHP1, PHF20, PEX3, SMARCE1P5, AL365202.1, RP11-248J23.7, NUDT19, RP11-557C9.1, C2orf80, SPATA31A7, CCDC77, NANOGP1, TTL, RP11-588L15.1,
FKBP4P6, RGS22, LCA5L, VDAC1P2, HSPE1P8, PSG6, GOLGA6L7, SPACA7, DNAJC27, ATP8A2P3, CH17-262O2.1, GGT2P, NEK10, LINC00933, C1QTNF9, ZNF74, TERF1P3, OVCH1, RABEPK, IGLV11-55, RSPH14, VTI1BP2, FO538757.2, OR7E59P, GCKR,
RPSAP67, LONRF2P2, SLC4A1AP, FNDC8, ZNF630, LUZP2, GRHL1, RP11-324J13.1, ZSCAN9, TPM3P2, STAR, PLEKHA8P1, REDIC1, BMPR1AP1, HEPHL1, DNAAF6, MEP1AP4, DHX57, KY, IQCF3, DSTYK, CTD-3074O7.11, RPUSD4, ABRAXAS1, PPEF1,
ACTR3B, PMCHL1, ECT2L, TRIM49D1, CLK2P1, ANKRD62P1, SEC63P2, SLC2A14, RP11-730A19.5, ZNF563, LEUTX, IGSF11, UNC45B, CTB-167G5.6, SERBP1P6, PAICSP3, HDAC8, FANCE, GEMIN8, ZNF826P, SCGB3A1, RP11-570P14.1, RP11-1180F24.1, C1orf216, RP11-531F16.3
